microRNA set: GO0008652 cellular amino acid biosynthetic process
Species: Homo sapiens
Database: miEAA, miRWalk GO mature

microRNAs (50):
- hsa-miR-92a-3p
- hsa-let-7a-5p
- hsa-miR-320b
- hsa-miR-17-3p
- hsa-miR-29a-3p
- hsa-miR-877-3p
- hsa-miR-7-5p
- hsa-miR-423-5p
- hsa-miR-1260b
- hsa-miR-20a-5p
- hsa-miR-27a-3p
- hsa-miR-149-5p
- hsa-miR-940
- hsa-miR-125a-3p
- hsa-miR-107
- hsa-miR-193b-3p
- hsa-miR-484
- hsa-miR-16-5p
- hsa-miR-122-5p
- hsa-miR-23a-3p
- hsa-miR-1909-5p
- hsa-miR-17-5p
- hsa-miR-877-5p
- hsa-miR-125b-5p
- hsa-miR-769-5p
- hsa-miR-93-3p
- hsa-miR-155-5p
- hsa-let-7e-5p
- hsa-miR-744-5p
- hsa-miR-1229-3p
- hsa-miR-196a-5p
- hsa-let-7f-5p
- hsa-miR-937-3p
- hsa-miR-342-3p
- hsa-miR-24-3p
- hsa-miR-504-5p
- hsa-miR-615-3p
- hsa-miR-34a-5p
- hsa-miR-124-3p
- hsa-miR-335-5p
- hsa-miR-183-5p
- hsa-miR-320a-3p
- hsa-miR-26b-5p
- hsa-miR-99a-5p
- hsa-miR-99b-5p
- hsa-miR-186-5p
- hsa-miR-331-3p
- hsa-miR-296-3p
- hsa-miR-185-5p
- hsa-miR-1-3p
